ELN-AS1
Homo sapiens, Enrichr library lncHUB lncRNA Co-Expression

Set type: genes whose expression correlates most with the named gene across public RNA-seq samples
Resource: https://amp.pharm.mssm.edu/lnchub/

Genes (100):
- ABL1 (ABL proto-oncogene 1, non-receptor tyrosine kinase)
- ADAMTS2 (ADAM metallopeptidase with thrombospondin type 1 motif 2)
- ADAMTS5 (ADAM metallopeptidase with thrombospondin type 1 motif 5)
- ADAMTS7 (ADAM metallopeptidase with thrombospondin type 1 motif 7)
- ADGRA2 (adhesion G protein-coupled receptor A2)
- ADGRD1 (adhesion G protein-coupled receptor D1)
- BGN (biglycan)
- BMP1 (bone morphogenetic protein 1)
- BOC (BOC cell adhesion associated, oncogene regulated)
- BRF2 (BRF2 general transcription factor IIIB subunit)
- C1QTNF2 (C1q and TNF related 2)
- CALHM5 (calcium homeostasis modulator family member 5)
- CD248 (CD248 molecule)
- CDH11 (cadherin 11)
- CERCAM (cerebral endothelial cell adhesion molecule)
- COL14A1 (collagen type XIV alpha 1 chain)
- COL16A1 (collagen type XVI alpha 1 chain)
- COL1A1 (collagen type I alpha 1 chain)
- COL1A2 (collagen type I alpha 2 chain)
- COL3A1 (collagen type III alpha 1 chain)
- COL5A1 (collagen type V alpha 1 chain)
- COL5A2 (collagen type V alpha 2 chain)
- COL6A1 (collagen type VI alpha 1 chain)
- COL6A2 (collagen type VI alpha 2 chain)
- COL6A3 (collagen type VI alpha 3 chain)
- COLEC12 (collectin subfamily member 12)
- CPXM1 (carboxypeptidase X, M14 family member 1)
- CPZ (carboxypeptidase Z)
- CRISPLD2 (cysteine rich secretory protein LCCL domain containing 2)
- CTDSP2 (CTD small phosphatase 2)
- DCHS1 (dachsous cadherin-related 1)
- DCN (decorin)
- DPT (dermatopontin)
- EEF1AKMT3 (EEF1A lysine methyltransferase 3)
- ELN (elastin)
- EMILIN1 (elastin microfibril interfacer 1)
- FAT4 (FAT atypical cadherin 4)
- FBLN2 (fibulin 2)
- FBLN5 (fibulin 5)
- FBN1 (fibrillin 1)
- FKBP14 (FKBP prolyl isomerase 14)
- FKBP7 (FKBP prolyl isomerase 7)
- FLRT2 (fibronectin leucine rich transmembrane protein 2)
- FOLR2 (folate receptor beta)
- FSTL1 (follistatin like 1)
- GLT8D2 (glycosyltransferase 8 domain containing 2)
- GPR78 (G protein-coupled receptor 78)
- GPX8 (glutathione peroxidase 8 (putative))
- HIC1 (HIC ZBTB transcriptional repressor 1)
- HSPA12B (heat shock protein family A (Hsp70) member 12B)
- HTRA3 (HtrA serine peptidase 3)
- IL11RA (interleukin 11 receptor subunit alpha)
- ISLR (immunoglobulin superfamily containing leucine rich repeat)
- JDP2 (Jun dimerization protein 2)
- LAMA2 (laminin subunit alpha 2)
- LOXL1 (lysyl oxidase like 1)
- LRP1 (LDL receptor related protein 1)
- LRRC17 (leucine rich repeat containing 17)
- MAPK7 (mitogen-activated protein kinase 7)
- MEDAG (mesenteric estrogen dependent adipogenesis)
- MFAP2 (microfibril associated protein 2)
- MFAP4 (microfibril associated protein 4)
- MMP2 (matrix metallopeptidase 2)
- MMP23B (matrix metallopeptidase 23B)
- MRC2 (mannose receptor C-type 2)
- OGN (osteoglycin)
- OLFML1 (olfactomedin like 1)
- OLFML2B (olfactomedin like 2B)
- OLFML3 (olfactomedin like 3)
- OS9 (OS9 endoplasmic reticulum lectin)
- P3H1 (prolyl 3-hydroxylase 1)
- P3H3 (prolyl 3-hydroxylase 3)
- P4HA3 (prolyl 4-hydroxylase subunit alpha 3)
- PCDH18 (protocadherin 18)
- PCOLCE (procollagen C-endopeptidase enhancer)
- PDGFRB (platelet derived growth factor receptor beta)
- PLAC9 (placenta associated 9)
- PODN (podocan)
- PRRG3 (proline rich and Gla domain 3)
- PRRX1 (paired related homeobox 1)
- PTGIS (prostaglandin I2 synthase)
- PXDN (peroxidasin)
- RBFOX2 (RNA binding fox-1 homolog 2)
- RCN3 (reticulocalbin 3)
- RECK (reversion inducing cysteine rich protein with kazal motifs)
- ROR1 (ROR family WNT receptor 1)
- S1PR2 (sphingosine-1-phosphate receptor 2)
- SCARA5 (scavenger receptor class A member 5)
- SCARF2 (scavenger receptor class F member 2)
- SERPINH1 (serpin family H member 1)
- SH3PXD2B (SH3 and PX domains 2B)
- SPARC (secreted protein acidic and cysteine rich)
- SSC5D (scavenger receptor cysteine rich family member with 5 domains)
- TCF21 (transcription factor 21)
- TGFB3 (transforming growth factor beta 3)
- TMEM119 (transmembrane protein 119)
- TNXB (tenascin XB)
- TSHZ3 (teashirt zinc finger homeobox 3)
- TWIST2 (twist family bHLH transcription factor 2)
- UBTD2 (ubiquitin domain containing 2)
